Organism: Homo sapiens
Source: miEAA, miRPathDB GO Biological process mature

microRNAs (1):
hsa-miR-124-3p

microRNA set: pigment granule maturation
